Organism: Homo sapiens
Source: MSigDB 2026.2.Hs, KEGG MEDICUS pathways

Members (50):
- DDX39B (DExD-box helicase 39B)
- DDX46 (DEAD-box helicase 46)
- FUS (FUS DNA/RNA binding protein)
- HNRNPA1 (heterogeneous nuclear ribonucleoprotein A1)
- HNRNPA2B1 (heterogeneous nuclear ribonucleoprotein A2/B1)
- HNRNPA3 (heterogeneous nuclear ribonucleoprotein A3)
- HNRNPC (heterogeneous nuclear ribonucleoprotein C)
- HNRNPD (heterogeneous nuclear ribonucleoprotein D)
- HNRNPDL (heterogeneous nuclear ribonucleoprotein D like)
- HNRNPH1 (heterogeneous nuclear ribonucleoprotein H1)
- HNRNPH2 (heterogeneous nuclear ribonucleoprotein H2)
- HNRNPK (heterogeneous nuclear ribonucleoprotein K)
- HNRNPL (heterogeneous nuclear ribonucleoprotein L)
- HNRNPM (heterogeneous nuclear ribonucleoprotein M)
- HNRNPR (heterogeneous nuclear ribonucleoprotein R)
- HNRNPU (heterogeneous nuclear ribonucleoprotein U)
- NCBP1 (nuclear cap binding protein subunit 1)
- NCBP2 (nuclear cap binding protein subunit 2)
- PCBP1 (poly(rC) binding protein 1)
- PCBP2 (poly(rC) binding protein 2)
- PHF5A (PHD finger protein 5A)
- PUF60 (poly(U) binding splicing factor 60)
- RBMX (RNA binding motif protein X-linked)
- RNU1-1 (RNA, U1 small nuclear 1)
- RNU2-1 (RNA, U2 small nuclear 1)
- SF1 (splicing factor 1)
- SF3A1 (splicing factor 3a subunit 1)
- SF3A2 (splicing factor 3a subunit 2)
- SF3A3 (splicing factor 3a subunit 3)
- SF3B1 (splicing factor 3b subunit 1)
- SF3B2 (splicing factor 3b subunit 2)
- SF3B3 (splicing factor 3b subunit 3)
- SF3B4 (splicing factor 3b subunit 4)
- SF3B5 (splicing factor 3b subunit 5)
- SF3B6 (splicing factor 3b subunit 6)
- SNRNP70 (small nuclear ribonucleoprotein U1 subunit 70)
- SNRPA (small nuclear ribonucleoprotein polypeptide A)
- SNRPA1 (small nuclear ribonucleoprotein polypeptide A')
- SNRPB (small nuclear ribonucleoprotein polypeptides B and B1)
- SNRPB2 (small nuclear ribonucleoprotein polypeptide B2)
- SNRPC (small nuclear ribonucleoprotein polypeptide C)
- SNRPD1 (small nuclear ribonucleoprotein D1 polypeptide)
- SNRPD2 (small nuclear ribonucleoprotein D2 polypeptide)
- SNRPD3 (small nuclear ribonucleoprotein D3 polypeptide)
- SNRPE (small nuclear ribonucleoprotein polypeptide E)
- SNRPF (small nuclear ribonucleoprotein polypeptide F)
- SNRPG (small nuclear ribonucleoprotein polypeptide G)
- SYNCRIP (synaptotagmin binding cytoplasmic RNA interacting protein)
- U2AF1 (U2 small nuclear RNA auxiliary factor 1)
- U2AF2 (U2 small nuclear RNA auxiliary factor 2)

Gene list: KEGG_MEDICUS_REFERENCE_SPLICEOSOME_ASSEMBLY_E_AND_A_COMPLEX_FORMATION
Pathway Definition from KEGG: pre-mRNA+CBP+hnRNP+U1snRNP == SF1+U2AF -> Ecomplex == U2snRNP -- DDX46+DDX39B -> Acomplex. Spliceosome assembly (E and A complex formation). Pathway ID: N01968. Pathway type: Reference. Pathway class: nt06547 Spliceosome.
Exact source: N01968
